Organism: Saccharomyces cerevisiae S288C
Source: Gene Ontology annotations
Aspect: biological process
Evidence codes: IDA direct assay

Genes annotated directly (1):
- DDP1 (polyphosphatase DDP1): involved in, IDA PMID:10085096; IDA PMID:9450008

GO term: diadenosine polyphosphate catabolic process
The chemical reactions and pathways resulting in the breakdown of diadenosine polyphosphate, a derivative of the nucleoside adenosine with phosphate groups attached.
Identifier: GO:0015961
Synonyms: diadenosine polyphosphate breakdown; diadenosine polyphosphate catabolism; diadenosine polyphosphate degradation
Parent terms: is a nucleotide catabolic process; is a diadenosine polyphosphate metabolic process
Child terms with annotated genes: diadenosine hexaphosphate catabolic process (1)
